Organism: Schizosaccharomyces pombe
Source: PomBase single-locus phenotype annotations

Genes whose perturbation gives this phenotype (2):
- epe1 (Jmjc domain-containing protein Epe1): epe1delta (deletion, Western blot assay) PMID:40093821
- leo1 (RNA polymerase II-associated Paf1 complex protein Leo1): leo1delta (deletion, Chromatin immunoprecipitation experiment) PMID:31315658

Phenotype: increased histone H3-K9 trimethylation during G0
A cellular process phenotype in which methylation of lysine at position 9 of histone H3 occurs to a greater extent than normal during G0 phase.
Identifier: FYPO:0007469
Synonyms: increased histone H3 K9 trimethylation during G0; increased histone H3-K9 trimethylation during cell quiescence; increased histone H3-K9 trimethylation during quiescence; increased histone H3K9me3 during G0; increased histone lysine H3 K9 trimethylation during G0
Parent terms: is a abnormal histone H3-K9 methylation
